Diploptera punctata: curated Gene Ontology annotations
Source: UniProt-GOA
Evidence codes: EXP inferred from experiment; IDA direct assay

methyl farnesoate epoxidase activity (molecular function, GO:0120511)
- CYP15A1 (Methyl farnesoate epoxidase): enables, EXP PMID:15024118

oxidoreductase activity, acting on paired donors, with incorporation or reduction of molecular oxygen, NAD(P)H as one donor, and incorporation of one atom of oxygen (molecular function, GO:0016709)
- CYP15A1: enables, IDA PMID:15024118

juvenile hormone biosynthetic process (biological process, GO:0006718)
- CYP15A1: involved in, IDA PMID:15024118
